homotypic cell-cell adhesion
Homo sapiens, Harmonizome dataset GO Biological Process Annotations 2015

The attachment of a cell to a second cell of the identical type via adhesion molecules. (Gene Ontology, GO_0034109)

Link: http://amigo.geneontology.org/amigo/term/GO:0034109
Set type: biological process

Genes (257):
GNAS, LIG4, CXCL12, CTPS1, CD86, IFNA14, TNFSF8, PATZ1, ITK, CD151, JMJD6, FGG, BTN3A1, DOCK2, L1CAM, IL12B, WAS, RORC, IFNA17, CHD7, GATA1, CD4, DSG2, CADM1, HSPB1,
ITGAM, PTPN2, APC, IFNA16, HLA-E, FKBP1A, CD276, PDGFRA, GLI3, BCL2, LEF1, SOX4, IRF1, RAP2B, CTNNA3, NCK1, WNT3A, TREML2, TP53, FIBP, MYL12A, IL2, PREX1, PPP3CB, B2M,
NCSTN, HBB, CD28, BCL11A, IFNW1, CXCR4, ZBTB1, PIK3CB, ABL1, MALT1, STK10, TGFB1, GATA3, RAB27A, FADD, DSP, DLG1, WNT4, ITGAL, RAC2, ADAM17, CD2, ITGB2, NCK2, IFNK,
TCF3, PSEN2, FERMT3, CXADR, STX11, JAML, S100A8, STOML2, IFNA10, NCOR1, RC3H2, SLA2, LCP1, CEACAM5, MEGF10, CD8A, SLC7A11, BLM, MYH9, ZAP70, XRCC4, DOCK8, IKZF1, PSMB10, FOXP1,
IFNB1, NKX2-3, CD8B, PTPRU, TXK, IFNAR1, CD44, PTPN6, GIMAP1, CSRP1, STXBP3, PKP2, METAP1, FLNA, STAT5B, ACTG1, DDOST, S100A9, IFNA5, IFNA6, FGB, SHH, F2RL1, PIK3CG, BMP7,
FUT7, SEMA4A, RPS6, RELB, FGA, PAX1, CLEC4F, TNFSF4, VCL, PSEN1, PLEK, GAS6, DPP4, SEMA4D, P2RX7, KIT, ELF4, IL18R1, FZD5, PTPRC, RIPK2, BLOC1S4, NEDD4, INS, FZD7,
CBLB, CD3E, CDK6, TCF7, FZD8, TYRO3, MICB, CCND3, SATB1, MYL9, CRTAM, AZI2, ATP7A, ACTB, PRLR, P2RY12, LCK, JAG2, LILRB1, VAV1, CD80, ICAM1, RAG2, RUNX2, TBX21,
SP3, TNFSF14, MAFB, ABL2, PIP5K1C, MICA, TLN1, IL7R, IL23A, KIF13B, EGR1, BRAF, RSAD2, JUP, SMAD3, RAG1, IL4, FYN, IFNE, NKAP, RHOH, CLIC1, ZFP36L1, IFNA21, CASP8,
PPP3CA, RPL22, SLC11A1, IFNA8, ADA, TNFRSF4, CD7, ZBTB32, BATF, ITGAD, IFNG, TSPAN32, DNAJA3, BCL11B, ANXA1, STAT5A, TNFSF18, CD1C, RIPK3, PIK3CD, ITGB3, FKBP1B, CD3G, PTPN22, BAX,
WNT1, BCL3, NHEJ1, IFNA4, NLRC3, IFNA7, ITGA2B, DSC2, CLEC7A, PLPP3, IL1B, LAT, RC3H1, FOXP3, MPZL2, IL15, HSH2D, IRF4, PTGER4, ILK, ZFP36L2, CRIP3, RORA, CTNNB1, STXBP1,
MEGF11, PRKDC, HSPD1, PKNOX1, BLK, EOMES, CD3D
